Organism: Homo sapiens
Source: Enrichr library Rummagene transcription factors
Set type: gene sets mined from supplementary tables of open-access papers
Resource: https://rummagene.com/

Genes (201):
ACTBL2, ADAM10, ADAM9, ADAMTS12, ADAMTS15, ADGRA2, AFAP1, AHNAK, AJUBA, ALDH3B1, AMOTL1, AMOTL2, ANGPT2, ANKLE1, AOPEP, ARHGAP23, ARHGAP29, ARHGEF10, BASP1, BCAR3, BCL2L1, BICDL1, BIRC3, CALD1, CAV1,
CAV2, CAVIN1, CCN1, CCN2, CDH3, CFLAR, CGNL1, CLU, CNN2, COL12A1, COL1A1, COL26A1, COL5A1, COL6A3, CORO2A, CPA1, CPA4, CRADD, CREB3L1, CRIM1, CSF1, CXADR, CYP24A1, DAB2, DAG1,
DAPK1, DENND3, DRD2, DUSP5, EBNA1BP2, EDNRB, EGFR, EHD2, EID2, EPHA2, FLNA, FLNB, FOSL2, FOXD2, FRMD3, FRMD4A, FSCN1, FZD7, GADD45B, GALNT10, GLI2, GLI3, GOLPH3, GPX8, HDAC7,
HEG1, HOXA1, HSBP1L1, ITGA1, ITGB2, KANK1, KCNQ2, KCTD11, KIF23, KIRREL1, KRT18, KRT8, KRT80, LATS2, LDLRAD3, LIMS2, LIN28A, LLGL2, LRP6, MAFF, MAFK, MAP3K1, MAP4K4, MATN3, MBNL2,
METRNL, MGME1, MOK, MRPS23, MSRB3, MYADM, MYH9, MYL12A, MYL12B, MYLK3, MYO10, MYO1C, MYOF, NAV2, NUAK1, NUDCD2, NXN, NXNL2, OCLN, OSMR, PARVA, PDCD1LG2, PDP2, PEAK1, PEAR1,
PHACTR2, PHACTR4, PICALM, PIEZO2, PIM1, PIP5K1A, PKNOX2, PKP4, PLK2, PLXNA4, PLXNB2, PPP1R12B, PRKAG2, PTCH1, PTPN14, PTPN21, PWWP2A, QKI, RALY, RANGAP1, RAPGEF1, RASGRF1, RCAN1, REPIN1, RFK,
RFTN1, RHBDF1, RNF145, RNF41, ROCK2, RPL22L1, RPL26, RPL26L1, RRAS2, S100A10, SAMD4A, SBSPON, SCRN1, SEC22B, SEMA3B, SERTAD2, SH3BP4, SHC1, SKA2, SLC17A5, SLC66A3, SLFN12, SLFN12L, SORL1, SPRY2,
SPTAN1, SPTBN1, STOM, SWAP70, SYDE1, SYDE2, SYNJ2, SYNPO, TAX1BP3, TEAD1, TGFBI, TGFBR3, TNFRSF12A, TPM1, TRIM67, TRIP10, TRNP1, TUBB6, TXNRD1, USP43, VSTM2L, WHAMM, WNT5B, WTIP, YAP1,
ZNF185

Set: PMC8143797-elife-62857-fig4-data2.xlsx-TAZ-CAMTA1 ChIP RNAseq merged-ENSEMBL CAMTA1
Study: PMC8143797
